Disease: polysubstance abuse
Species: Homo sapiens
Database: Rat Genome Database disease ontology annotations
Description: This is a multiple substance-related disorder that involves a maladaptive pattern of substance use leading to significant impairment in functioning. It features the recurring misuse or abuse of two or more drugs in combination despite negative consequences.
Identifier: DOID:9008683
Synonyms: multiple substance abuse
Parent terms: is a substance abuse
Evidence codes: IAGP association of genotype and phenotype

Genes annotated directly (1):
- CRHBP (corticotropin releasing hormone binding protein): IAGP PMID:30844877
